pseudouridine synthase activity
Candida tropicalis MYA-3404, Gene Ontology annotations

Catalysis of the reaction: a uridine in RNA = a pseudouridine in RNA. Conversion of uridine in an RNA molecule to pseudouridine by rotation of the C1'-N-1 glycosidic bond of uridine in RNA to a C1'-C5.

Identifier: GO:0009982
Parent terms: is a intramolecular transferase activity
Aspect: molecular function
Evidence codes: IEA electronic annotation

Genes annotated directly: enables, IEA (9):
CTRG_03289 CTRG_02810 CTRG_05358 CTRG_04192 GAR1 PUS4 PUS7 CTRG_03749 CTRG_02675
